extracellular region part (part 1 of 2)
Homo sapiens, Harmonizome dataset GO Cellular Component Annotations 2015

Any constituent part of the extracellular region, the space external to the outermost structure of a cell. For cells without external protective or external encapsulating structures this refers to space outside of the plasma membrane. This term covers constituent parts of the host cell environment outside an intracellular parasite. (Gene Ontology, GO_0044421)

Link: http://amigo.geneontology.org/amigo/term/GO:0044421
Set type: cellular component

Genes (3531):
CYP4A11, SPRR3, PTPRD, ATP6V0C, UBE2N, DPP4, CYSTM1, SMOC2, NME1, MBLAC2, PODN, FNBP1L, POSTN, TNFSF13B, FGF1, LMAN1, CRK, RBSN, ARPC1B, AHNAK, ADAMTS10, MUC2, HSPA13, HAVCR2, NEDD8,
IRF6, HAPLN4, CLMP, INHBE, GCNT3, H1-5, ERFE, GLO1, ARPC5L, FGF6, IFNG, SOD1, SPTAN1, IGFL4, FAS, MICA, IFNA14, TNFSF4, IL27, IFNB1, APEH, CFL1, GALNT3, TCP1, ACADM,
FRZB, KRT15, SNX29, GRID1, CRYAB, TINAGL1, GNB3, NIPBL, TIMP4, PTGDS, SPAST, RAP2A, PLAT, RPS11, EFHD1, PDZK1, HPX, UBE2V2, ELOB, MFGE8, RNASE1, CPM, DAAM2, ADAMTS12, FLRT1,
PI3, SULF1, HSPA1L, MT-ATP6, ACTR1A, EDN2, APOB, THPO, RSPO3, TFRC, ROBO4, ITGB2, PSAP, TXNRD1, NECTIN4, ITGB3, SLC15A2, SLAMF1, GRHPR, CCK, CSK, RBKS, ZFC3H1, MATN2, CMTM3,
MXRA5, SUCLG1, HLA-DRB1, HUWE1, CCL11, FABP1, MAN2A1, ST3GAL6, MIA, USH2A, KRT83, TGS1, APAF1, XPC, SDC4, ATP6AP2, COL6A3, TYK2, MSMB, EIF6, DIPK2A, ARSA, KRT77, PTBP1, VEGFA,
ORM1, ITGB4, LYVE1, DNASE1L1, ACOT11, DSTN, GPX1, DHX36, TNR, FBN3, RAB18, APOH, CPNE6, MYO7B, DNAJB4, PLPP1, CSN2, YWHAH, TMEM33, ATP5MG, HNRNPL, CXCL2, HMCN1, LIF, UBASH3A,
CADM1, APOM, RRAS, UCN2, GSTA5, PPIAL4A, ENPEP, AP1S1, EFR3A, LAMTOR2, CRHBP, ZDHHC15, ERMN, TMEM192, GDI2, HSPE1, ETS1, LAMB4, KIFAP3, KCNMA1, KMT2E, CC2D1A, FLRT3, C1RL, SH3BP4,
SGSH, CIB2, MYO15A, CSF2, BSG, SCG2, AHCYL1, CFHR3, NECTIN2, GRM5, PRKACA, EVPL, GUCA2A, ACTR3, CNOT1, CXCL8, GUSB, RPS14, PGAP6, SLC22A6, CLSTN1, MGAM, CMTM1, UBL3, LRRC26,
NIBAN2, ACTA2, POTEF, DAB2IP, SMPD1, H2AJ, PRG4, CBLC, RHOC, QPCT, ATP6V0D2, C1QTNF4, COL9A3, KLK2, GAPDH, BCAN, BPNT1, BPHL, TMC6, NTN1, ETFA, GLUL, XPNPEP2, KPLCE, OXT,
ECHDC1, ATP2B2, RS1, PRADC1, VAT1, DOP1B, H2AC1, FSTL3, C1QTNF7, FAM171A1, NLGN4X, NAMPT, RNASE2, KLKB1, AIMP1, CTSD, TNFSF14, SLURP1, SEPTIN2, STX2, MYH9, NDUFB4, TKT, TGFB1, PARD6B,
ATP6V1D, ECHS1, EDN1, TRIM45, MGP, DNM1, NCALD, UTRN, TCN2, EIF2S3, ECI1, PTHLH, BASP1, STAU1, CYS1, NUBP1, CXCL14, FAM3B, SERPINB5, ERP44, HBZ, MYL6B, CALCA, MAMDC2, PTPRC,
ACP3, GALK1, SLC13A3, TSLP, RAC1, NKX6-1, TMBIM1, CLDN5, CD63, MYH11, RNASE4, CTSH, ADIRF, SHBG, AKR1A1, LEFTY1, CLIC4, ATP5MK, PTPRF, NUDCD2, ANOS1, RFTN1, VPS35, GDF9, SMIM1,
NANS, EFNB1, BPIFB2, CCL8, C6orf58, TPI1, PVALB, CORO1A, CPVL, AKR7A2, ACOT7, SERPINA5, ALOX15B, DYNC2I1, MAN1C1, BPI, TAC1, SLC12A1, RAB7A, STRIP1, SLC5A1, CDC42SE2, HABP2, CORT, VSIG4,
NPPC, TFF2, RHOG, IFNA16, FCGR3B, ENTPD1, LTB, MOB1B, PTER, MINDY1, MOGS, LMAN2, VAMP2, PPIL1, ATP1A1, PSMA2, CLPS, EHD4, LYPLAL1, TRIP10, HMSD, CLIC5, CALR, SLC6A19, VPS37C,
MGAT1, TNXB, PAH, LIFR, AGMAT, FAP, LGI4, TNFAIP3, SLC2A3, HNRNPC, LCP1, RBMX, ENPP1, PCOLCE, NAPB, DDX11, DMXL2, UGT2B7, SCNN1B, HDLBP, CD70, PALS2, VIM, NEU1, FAM168B,
PDHB, PRKAG2, COL6A5, ATP6V1C1, BMPR2, VTA1, H2AC20, DCTD, UPK3A, CYP2J2, MYL12B, IGSF11, IGLL5, APMAP, IFT20, H2BC18, OR11L1, TOR1B, KLK5, HSPB1, NCAN, VPS37B, COL3A1, HLA-DRB5, MYO5C,
CNTF, TNFSF10, SERPINB11, LUM, PRCP, TNFAIP2, ADAMTS5, DCD, CHADL, SERPINB8, AOX1, DNPEP, PYGL, PHLDA3, MESP2, FAM20A, FBN2, ADGRV1, SLF2, VAMP8, TTR, TEKT3, ATP6V1F, TAOK1, PRKCZ,
SCRG1, EPHB1, IFT25, CTNND1, OLA1, UQCRC2, FXYD2, THY1, GHRH, NLGN2, PGAM1, RHOF, SLC37A2, FSCN1, PGC, MEPE, CCN3, THBD, ICAM2, ARL6IP5, LGALS8, GNPTG, EFEMP1, MAGEF1, AGRN,
GDF11, FOLH1B, IGFL1, TGM3, PSMB4, AARS1, YWHAQ, DSC1, B4GALT5, IL7, UMODL1, FMOD, MPO, PRSS36, CXCL5, EGFR, MTCL2, DNAJC3, BTN1A1, KRT6A, OAZ3, ALOX5, OLFM3, PECAM1, MTCH2,
TMEM229A, C1QBP, CYB5R3, PLCB1, PTGS1, FJX1, MYL12A, TMEM205, BBOX1, CACNA2D1, UTP11, PABPC3, UTS2, CDC42BPA, KATNIP, ALDH1L2, DOCK2, CORO1B, SCN10A, OSM, CFD, RAB43, TBCA, CARHSP1, UNC119,
PSMB5, RPL28, DUSP26, ZNF114, ENPP6, DAB2, LOXL2, PMP2, GNG10, ENTPD5, RPL7, ZNHIT6, LAMB2, ULBP2, MST1, KITLG, H2AX, PSMD11, MYOC, PGA5, REEP2, RAB6A, PTP4A2, BCAS1, C1QTNF5,
WNT5B, STAG3, KIRREL1, CCL17, SLC12A9, EPO, LDLR, CABP1, CTSK, ACE2, MID2, DSC2, SEMA5A, HSP90AA1, STK10, KRT33B, MUC4, PAM, RBP5, GOLM1, LOXL3, PLLP, CALML5, GNS, S100P,
RTN3, IFNA10, MVB12B, HRG, MIEN1, GPC4, NHERF2, GNL3, NAXE, KRT35, TUBB1, APOBR, ACAT1, ELN, PPY, ENO2, MB, FETUB, CSF1, LCN1, FAM234A, ADAMTS15, SLC25A5, PSMD3, PSMB7,
CRYL1, ATP5F1A, CDH1, GARS1, PGLS, PCDH15, CTSG, C1orf116, LYZ, EEA1, CTSL, FGA, C5orf46, CMTM5, GNA11, PPA1, CLCA1, HTRA1, TUBGCP6, CST5, FRMPD1, FUT3, FRK, PTRHD1, WWP1,
CNKSR2, GFRA1, RAB17, MSRA, CTDSPL, TOM1L2, GAA, TRHDE, MIF, THAP11, DSPP, TUBB2A, POGLUT1, CFAP70, RAP1GDS1, PLSCR4, WASF3, UBAC1, RAB21, RAB34, RELL2, VCAN, PTPN23, CDHR2, CCL7,
AQP2, SERPINB1, PITPNA, ITGB6, HP, PA2G4, VDAC3, TNC, CBLN2, AVP, SNF8, PCDHGC5, IARS1, C7, ADAM10, OMD, LILRA5, CNFN, TUBB6, AMBP, BPIFB1, S100A13, EEF1G, PRSS3, ATP2B1,
DPYS, H2BC15, APOA2, GNPDA1, ERBB3, MAP2K1, MUC13, PSMD2, CD82, DAG1, BEX5, TBC1D21, DYSF, CADM4, FLNB, PGA4, CDC7, FHIT, P3H2, SERPINI2, FGF10, RAB29, ACTN4, RNPEP, CAMK4,
ATP6V1H, CAPN1, AQP1, SCLT1, CYTL1, BMP3, CST3, ADA2, NRF1, PLPBP, FUZ, PEBP1, MYADM, MERTK, ECM2, UFM1, SLC22A11, SLC46A3, STX3, RPL5, TOR1A, ARPC5, MAT2B, KRT6B, PRSS8,
DPEP1, NT5C, AKR1C1, SCIN, RPS19, SLC38A1, PLP2, PCSK5, RPS4X, FCRL4, MPDU1, PSMD6, PTGES3, IL31, FAN1, MEST, FGF23, RUSC2, PDGFA, EZR, KRT33A, INHBA, PDCD10, ARMC3, PTP4A1,
SERPINB13, TUBB4A, ABAT, RAB5C, KRT8, EEF1E1, SUPT20HL2, RNF11, MYH14, DBI, PSMB6, COL8A1, FAT4, MUC7, DNAJC13, PIK3IP1, THOC1, RAC2, RASSF9, LIME1, STXBP1, SND1, PPP2R1B, LSM6, NENF,
EIF4A1, NEK2, DCTN2, FAM20C, ORM2, CTTN, HEATR5B, B2M, CDCA8, ADAMTSL5, ZSWIM5, FASLG, SELENOP, PRKAG3, TM7SF3, MFAP1, ACTR3C, FAM162A, UBC, CLTCL1, COPS8, PTX3, HBD, CCT6A, SLC3A1,
DSG3, ACTN2, AREG, AMBN, SLC20A2, MON2, TOMM70, ZP2, PAPPA2, PLA2G2A, PROCR, WNT9B, LRRC15, G6PD, F8, FGF2, ALCAM, PGAM2, NEDD4L, ITGA3, CNMD, DLG3, NDP, CMTM7, MMP8,
NCCRP1, STUB1, ITGAM, CFAP20, SBSN, CCN6, NPFF, RSPO2, FUCA1, ARF5, PODNL1, UXS1, RBBP9, DYNC2H1, UBE2L3, RPS20, CLIC1, CRISP2, COL6A2, GPX2, VPS4B, ADAM9, ADAMTS16, RNASET2, FKBP5,
LTBP3, MCAM, COL25A1, PDGFRB, PTPRR, VEGFC, CD40LG, F7, SLC22A13, ANXA7, COPS4, FTH1, DHH, GLA, P3H1, CALB1, DNAJB3P, PCSK2, ZG16, MYO1D, RPL27, INKA1, NCAM1, CUL4B, SEZ6,
NBR1, GLE1, H2AC6, DBNL, VGF, TF, CHRDL2, EHD2, SELP, ADAMTS2, F9, BDNF, DKK3, ITGA2B, DNM3, SERPIND1, GAS6, IGF1, THRB, MELTF, TGFB3, BTG2, MTCL3, NEB, RALGAPA2,
ZNF486, HPD, DNAJC14, RACGAP1, MAN2B1, LYNX1, IVL, PHB1, PRTN3, PCIF1, CD46, HMGB2, SIRPA, PFN1, SLC7A5, EIF2A, PCBP1, GGH, EEF2, LYPD3, CLN5, EGFLAM, PCSK6, CDSN, ARSD,
IL36RN, IST1, F11, STXBP3, OAS3, PLA2G3, RHOJ, CA6, BMP2, P2RX4, COL16A1, COL2A1, CPA1, HRNR, ALYREF, YWHAG, SLC25A25, ASAH1, DNAJB1, ABCA3, CEP55, WDR1, PACSIN2, KRT36, C8A,
RAB13, PCBP2, SLC3A2, TLE2, CXCL12, MTPN, CMBL, TFPI2, TMEM106A, ADAMTS9, SCGB1D2, WIZ, CAPN5, OPTC, SHMT1, PRDX5, WAS, GDPD3, TPMT, FAT1, BCR, MBD5, MT-CO2, RRM2B, FBP1,
IL5RA, GNAZ, CHMP4C, GGCT, NAT8, MMP7, NRG4, TNFSF13, IL17F, CD2AP, EEF1A1, LAMA2, LYPLA2, COL24A1, GHITM, CLIC6, CXCL10, ACTB, CPPED1, RAB8A, ALDH1L1, FGF5, MVP, OGN, CPXM2,
ARHGDIB, CST1, GLIPR2, HNMT, WNT2B, AHCY, PKM, CAPN2, PSMA5, CRTAC1, ALOX12, CD37, SERPINH1, YWHAB, CEMIP2, C1QTNF12, SLC1A5, ESD, PROZ, PEPD, VCP, SRP14, SLC16A1, GPR155, ASPN,
APCS, MMP13, YWHAZ, IL22RA2, KRT25, IL26, SIPA1L3, UGT1A9, CS, NPC2, COL10A1, KPNA4, LAMB1, RPL34, VASP, ACP2, SDHB, GPC1, GAREM2, SERPINA11, TNPO1, ENPP4, PCK2, KRT85, HBS1L,
SERPINB6, UACA, H2BC11, IL15RA, ANXA6, VPS13C, INTS11, RPL22, GPX4, SLC23A1, LDHB, ATP6V1B1, PSMB2, SCP2, FKRP, CHST14, CCL19, IL12B, IL22, CPNE3, MFAP4, CR1, BGN, PHIP, IGFBP3,
PPIA, MYH3, ITIH4, USP14, PRKCD, PSMB8, ASL, SRGN, GFPT1, SIN3A, MUC16, URM1, LTBP1, ARL3, PRKRIP1, RFNG, MNDA, DSG2, SOST, DMBT1, SORD, IL6, TFF3, CSTA, FBXO2,
RPS10, RNASE7, SCEL, KDSR, TECTB, VTN, CSRP1, TUBA1B, CD151, SLC1A3, TMPRSS11D, TNFRSF1A, WNT2, TIMM8B, TECTA, DNHD1, SMC2, GNAI2, KLK12, NR2C2AP, ACY3, APOC2, AHCTF1, DDB1, VPS28,
CPB2, DKK1, LIPH, SERPINA3, LTA4H, CKB, STX4, RPS5, COL7A1, GRB2, ABCB11, CCL3, CHMP4B, DYNLRB2, FUT2, PTPRZ1, BMP5, GP5, LAMP1, H2AC25, NQO2, RPL37A, IL17C, COL5A2, PDZD7,
RHEB, SERPINA9, DPYSL3, TWF2, COX4I1, H2AC21, IK, ESAM, SLIT1, KDELR2, MTNAP1, APOA5, VAMP5, NCSTN, SYPL1, C1QTNF1, EIF3I, GALM, SORL1, DNAJC11, SLC5A8, TNFSF11, HYAL1, PCNT, CPNE7,
PF4, WNT7B, PLOD2, HGS, HSPD1, GOLGA7, FGG, CPAMD8, FOLR1, CLEC11A, KRT3, RPS28, WARS1, MUC1, GNG2, ALDH2, ADGRE3, PCDH11X, CD248, CAB39, MBL2, MRGPRF, SNUPN, MINPP1, PRKCB,
BMP6, VNN1, RPL23A, S100A6, CLTRN, COL5A3, HIBCH, CDHR5, ATP4A, LOXL4, PCOLCE2, FIBP, AP4M1, ANXA11, IL13, COX5A, PRXL2B, C1GALT1C1, CLRN3, ARPC2, GSN, PLEKHA7, ACTG2, CCDC25, TSKU,
ADCYAP1, GSTO1, P4HB, SH3GLB1, SDF2, CD320, C1R, RETN, ABCC11, C16orf89, COL9A1, GLDN, RPS18, INSL3, AHSG, ARL2, B3GNT1, TSPAN1, MGRN1, MGAT5, PIN4, SCNN1G, PLBD2, THRAP3, POFUT4,
MGST3, CTSV, AHSA1, PGLYRP1, POTEE, S100A16, DDX23, MYO6, GPX5, FABP3, CD19, WNT10B, ARHGEF12, RAB15, TOM1L1, DSCAML1, CTSC, GPD1, TRAP1, FRMD7, RSPO1, LAT2, TPST2, SERPINC1, ARL8A,
SMS, TG, HAAO, KRT81, FRMD4B, RAB2B, NAIP, RTN4, CRIM1, RNF149, LOXL1, STMN1, SYNE2, AFM, PGK2, RALB, PLG, EPYC, FGF17, ASXL1, CD300A, GNLY, GPX3, FKBP1A, YARS1,
SULT1C2, CD33, ADAMTS17, MSLN, BST1, AZU1, GP2, SCGB1D1, MMP28, PSMC5, CLASP1, MFNG, KIAA0319L, TAX1BP1, ENDOU, KRT7, TNFRSF6B, SPTBN4, CLDN3, BROX, TFF1, PITPNB, HYOU1, CACTIN, PTGR1,
TUBA1A, UBE2G1, GPRC5C, SERPING1, GDF1, GPR180, IBSP, ACO1, EPGN, H2BC21, LAMTOR3, SNTB2, TSG101, RYR2, TUBA4A, ANGPTL2, RNASE3, ATP8A1, FGL1, CD300E, EIF3K, IL9R, CRYZ, CD74, ESRRA,
XYLB, MMP16, COL4A6, SERPINB2, COL4A4, BLOC1S1, LDHC, CCNY, CHI3L2, LRRN4, CLU, C3, SFRP2, RAB1A, BST2, CACYBP, PRR27, FBP2, B3GNT2, ACAT2, UBXN6, CSN3, COL21A1, TEX264, PVR,
SERPINF1, DNASE2, SNX9, COPA, DEFA4, WNT8B, ALK, VCAM1, IGFBP4, NPY, IL17B, NCKAP1L, CTBS, ARF6, PSMA8, PKLR, SCN11A, TKFC, PAFAH1B1, TGFB2, MYLK, KRT12, DRC9, ACTR1B, ANXA5,
TMEM109, ARL8B, UCMA, MTAP, RAB33B, PDCD6IP, SZT2, RAB2A, LGALS3, C4BPB, HBG2, PSMB1, MCF2, GET3, WFDC1, STK24, GHR, IFNA5, GLOD4, GSTCD, RPLP0, GSTA3, SPARCL1, INA, NAGLU,
CCL1, GPA33, ZP3, HNRNPD, SCRN2, SLC26A2, MRGPRD, B3GNT8, CPN2, POLG, SVIP, LIPG, PPCS, KAT2A, RAPGEF3, SLIT3, TGFBI, SFTPA1, IL10, NOG, LOX, GNB1, IDE, ACHE, SKP1,
PSMA1, ZSCAN23, PYY, FREM2, PPP1R13L, PSMA7, SH3BGRL2, KLHL34, DDX3X, ACAA2, SEMA3E, CDH6, NPEPPS, DLST, VIL1, ARG1, ADH6, HAGH, NDRG1, KIF3A, CHP1, SAT2, STEAP4, KERA, MITD1,
AMELY, ENO1, JAM3, UBB, VWA2, LAP3, TAF1B, IHH, RPS9, TFPI, CILP2, PDZK1IP1, NIT1, S100A11, CCL16, SFRP4, IL18BP, DHRS2, OPRPN, MMP25, SELENOS, KRIT1, SELE, APOC1, RPL15,
NHLRC3, FSTL1, EPS8L2, TSPAN3, UCHL1, F2, HSPA2, HGFAC, DPP3, IFNL1, IFNA2, APPL1, VAV3, TST, SLC26A11, TNFSF9, RAB3B, SERPINI1, NHERF1, IL20, TUBB8, GNG5, MPHOSPH8, ACVR1B, GNRH1,
COL17A1, PDIA6, CYRIB, SQSTM1, HPGD, SMC3, VCL, CPNE9, CMTM6, REG1A, DNM2, AXL, ENO3, SAMM50, ABCB4, UGP2, OXSR1, PNLIPRP1, BCL3, NIBAN1, THSD7A, ABCB1, VPS25, BMP15, MVB12A,
FBLN5, SEPTIN11, BTN2A2, CHRD, DNPH1, FAM3C, IQGAP2, FXYD3, KRT32, SLC9A1, ADAM15, EPCAM, GLTP, PDCD6, SI, CHCHD3, ASH1L, AP1M1, CD276, PSMA3, DUT, CEACAM1, UBA1, ANO1, ECRG4,
DPT, LRRC4C, CRISP3, FUT6, CFP, GNAS, MXRA8, RAB27A, PF4V1, CAPNS1, DKK2, C19orf18, RIMS2, PRR4, TTYH3, SSC4D, SPINK5, ATP5PD, PCDHGC3, CMPK1, COL14A1, TUFM, THBS1, ANGPTL6, TPRG1L,
SDC1, COL4A1, ABHD14A, TAX1BP3, ITGB8, C4BPA, GBP2, KIT, CD59, NPPB, RSU1, MACROH2A1, GRIPAP1, BTD, TIMP3, ATP6V0A1, TRPV6, DPP7, EGFL7, MASP2, PSME2, GFRA4, CETP, PPP1CA, WNT10A,
DUOX2, ACP1, TXNDC5, PWWP3B, RPL3, PPBP, GPI, VWF, H2BC12, SARS1, RASAL3, SERPINA6, CALML3, EIF3E, CNTLN, ERAP1, CCN1, GSTK1, ATP5PO, CAPZB, GRP, TNFSF15, H1-4, MAL2, TPP1,
PNP, GNAI1, MLPH, CDKL1, LHB, GSS, GGT1, EIF3B, WNT6, SNX2, MATN3, UGT1A6, KL, RPS25, MLLT3, LTA, PCBD1, MFAP2, DMP1, SLC25A1, RAP1B, THNSL2, IMPA1, GLG1, PILRA,
CUTA, CSNK2B, SFTPB, ITM2B, CXCL1, ACY1, AKR7A3, PACSIN3, PAXX, TPM3, CCL28, SEMA3F, LAMC2, YBX1, SLC44A4, SEMA3B, ODAM, IDH1, GABRB2, VPS29, MPI, HSPG2, XCL1, CDC42, SPHKAP,
CTSS, COPS6, VPS50, ENAM, CHMP6, LRRK2, SPAG9, ALB, CD300LG, NDUFB1, SIT1, CYFIP1, WNT3, MARCKSL1, PGRMC1, GIP, PDGFB, ALDH6A1, BHMT2, SSBP1, TPSAB1, SLC5A5, LALBA, H2BC13, TIAL1,
TIRAP, TMED9, SRP9, GREM1, PPIB, SPON1, C6orf120, COL26A1, PDXP, AIFM2, HBEGF, CNTN1, FH, SLC22A12, ZNF446, ETFB, FCGBP, KRT78, EPS8, PGM1, ACTG1, FCN2, IL19, PLA2G1B, EBI3,
PRTG, IL17A, GALNS, NDUFA13, FGF9, KRR1, GIPC1, SSPOP, GOT2, MNMIP1, GPLD1, GNA13, MMP11, PRKCI, ADAMTS20, SPATA31H1, CCN2, SMR3B, IQCB1, THBS4, BKGD, ERV3-1, TIMP2, ADAMTS19, ANGPT1,
DDAH1, CST4, NIT2, RAB8B, CAPZA2, COASY, S100A10, IL36A, FCGR3A, ATP6V0A4, FBLN1, KIF23, SPINT1, ADAMTSL4, CSF3, SERPINA1, RAP1A, GANAB, MIOX, SP4, PCBP3, JADE1, ITFG1, KLK8, SEMG1
